Organism: Mus musculus
Source: SMPDB, Enrichment Map gene sets
Note: members projected from human orthologs

Genes (28):
- Akr1c18 (aldo-keto reductase family 1, member C18)
- Alox12 (arachidonate 12-lipoxygenase)
- Alox12b (arachidonate 12-lipoxygenase, 12R type)
- Alox15 (arachidonate 15-lipoxygenase)
- Alox5 (arachidonate 5-lipoxygenase)
- Alox8 (arachidonate 8-lipoxygenase)
- Cbr1 (carbonyl reductase 1)
- Cyp2b10 (cytochrome P450, family 2, subfamily b, polypeptide 10)
- Cyp2c65 (cytochrome P450, family 2, subfamily c, polypeptide 65)
- Cyp2e1 (cytochrome P450, family 2, subfamily e, polypeptide 1)
- Cyp2j6 (cytochrome P450, family 2, subfamily j, polypeptide 6)
- Cyp2u1 (cytochrome P450, family 2, subfamily u, polypeptide 1)
- Cyp4a32 (cytochrome P450, family 4, subfamily a, polypeptide 32)
- Cyp4f15 (cytochrome P450, family 4, subfamily f, polypeptide 15)
- Cyp4f17 (cytochrome P450, family 4, subfamily f, polypeptide 17)
- Cyp4f18 (cytochrome P450, family 4, subfamily f, polypeptide 18)
- Ephx2 (epoxide hydrolase 2, cytoplasmic)
- Ggt1 (gamma-glutamyltransferase 1)
- Gpx1 (glutathione peroxidase 1)
- Lta4h (leukotriene A4 hydrolase)
- Ltc4s (leukotriene C4 synthase)
- Prxl2b (peroxiredoxin like 2B)
- Ptgds (prostaglandin D2 synthase (brain))
- Ptges (prostaglandin E synthase)
- Ptgis (prostaglandin I2 (prostacyclin) synthase)
- Ptgs1 (prostaglandin-endoperoxide synthase 1)
- Ptgs2 (prostaglandin-endoperoxide synthase 2)
- Tbxas1 (thromboxane A synthase 1, platelet)

Pathway: Naproxen Action Pathway
Identifier: SMP0000120
